GO term: Golgi vesicle transport
Species: Canis lupus familiaris
Database: Gene Ontology annotations
Description: The directed movement of substances into, out of or within the Golgi apparatus, mediated by vesicles.
Identifier: GO:0048193
Parent terms: is a vesicle-mediated transport
Child terms with annotated genes: endoplasmic reticulum to Golgi vesicle-mediated transport (99); retrograde vesicle-mediated transport, Golgi to endoplasmic reticulum (44); intra-Golgi vesicle-mediated transport (30); post-Golgi vesicle-mediated transport (74); early endosome to Golgi transport (12); late endosome to Golgi transport (5); COPI-coated vesicle budding (6); Golgi vesicle budding (8); Golgi vesicle fusion to target membrane (1); vesicle fusion with Golgi apparatus (8); recycling endosome to Golgi transport (1)
Aspect: biological process
Evidence codes: IBA biological aspect of ancestor; IEA electronic annotation

Genes annotated directly (3):
- SPIRE1 (spire type actin nucleation factor 1): involved in, IBA; IEA
- SPIRE2 (spire type actin nucleation factor 2): involved in, IBA; IEA
- VPS51 (VPS51 subunit of GARP complex): involved in, IBA; IEA

Genes annotated directly: involved in, IEA (16):
CCDC91, TRAPPC6B, TRAPPC3L, TRAPPC5, CYTH3, PRKD1, TRAPPC3, TMED10, STX6, TRAPPC6A, GOLGA5, STX10, STX5, TRAPPC10, USO1, GOLGA4

Further genes annotated to more specific terms (209):
A0A8I3M9M7, A0A8I3MFR5, A0A8I3ML67, A0A8I3MLP2, A0A8I3MNU4, A0A8I3MYL0, A0A8I3N4W0, A0A8I3NN07, A0A8I3NYT3, A0A8I3QS10, A0A8I3RU45, A0A8I3S2R9, ACBD3, ANK1, ANK3, ANKFY1, AP1AR, AP1M2, AP2M1, AP3D1, AP3M1, AP3M2, AP3S1, AP3S2, AP4M1,
ARCN1, ARF5, ARFGAP2, ARFGAP3, ARFGEF2, ARFRP1, ARL3, ARL8B, ATP9A, ATP9B, BCAP29, BCAP31, BICD2, BLTP3B, BLZF1, BNIP1, CCDC22, CCDC93, CEP19, CLN3, CNIH4, COG1, COG2, COG3, COG4,
COG5, COG6, COG7, COG8, COPA, COPB1, COPB2, COPE, COPG1, COPG2, COPZ1, COPZ2, CREB3L2, DOP1A, DOP1B, EHD3, ERGIC1, ERGIC2, ERGIC3, EXOC1, EXOC2, EXOC4, EXOC5, EXOC6, EXOC6B,
EXOC8, GAK, GBF1, GCC2, GGA1, GGA2, GGA3, GLTP, GOLGA7, GOLPH3, GOLPH3L, GOLT1A, GOLT1B, GOSR1, GOSR2, HTT, HYOU1, KLHL20, LAMP1, LLGL1, LLGL2, LMAN1, LMAN1L, LMAN2, LMAN2L,
LOC119866770, LOC474642, LOC609055, LRRK2, MAPK15, MIA2, MIA3, MPPE1, MYO1B, NBAS, NKD2, NSF, OPTN, PEF1, PGAP1, PHAF1, PITPNB, PLPP3, PREB, PREPL, PSMD14, RAB10, RAB11FIP3, RAB14, RAB1A,
RAB26, RAB31, RAB33B, RAB4B, RAB6A, RABEP1, RABGGTA, RABIF, RER1, RINT1, RP2, SAR1A, SAR1B, SCFD1, SCYL1, SEC13, SEC16A, SEC16B, SEC22A, SEC22C, SEC23A, SEC23B, SEC23IP, SEC24A, SEC24B,
SEC24C, SEC24D, SEC31A, SEC31B, SNX1, SNX12, SNX2, SNX3, SNX8, SORCS1, SORL1, SORT1, SPAST, SRPRB, STEAP2, STEEP1, STX17, STX18, STXBP5, STXBP5L, STXBP6, SURF4, SYS1, TBC1D20, TEX261,
TFG, TMED11, TMED3, TMED6, TMED7, TMED9, TMEM115, TMF1, TRAPPC1, TRAPPC11, TRAPPC12, TRAPPC2, TRAPPC2L, TRAPPC4, TRAPPC9, TRIP11, USE1, UVRAG, VAMP5, VAPB, VPS35L, VPS52, VPS54, VTI1A, VTI1B,
WHAMM, YIF1A, YIF1B, YIPF4, YIPF5, YIPF6, YIPF7, YKT6, ZW10
